microRNA set: GO0000186 activation of mapkk activity
Species: Rattus norvegicus
Database: miEAA, miRWalk GO mature

microRNAs (3):
- rno-miR-342-3p
- rno-miR-290
- rno-miR-150-5p
